# ZNF560 (zinc finger protein 560)

Organism: Homo sapiens
Source: ChEA3 tissue library, circulatory
Content: genes co-expressed with the factor in samples of this tissue

Co-expressed genes (300):
ADAMTS12, EPG5, EPDR1, ASB1, BRSK1, DRP2, DCBLD2, ASPH, RGS4, PAPPA, PAPSS2, KDELR3, MAP1A, LRP12, CNIH3, WSB2, SIPA1L1, SERPINI1, CDH6, EXT2, GLIPR1, FOXD1, CALU, ARSK, ITGA4,
SELENOT, CHPF, RP11-529A4.4, MMP14, CDH2, RP11-673E1.3, TBX3, ADAM21, FGF5, MICAL2, CKAP4, ERLEC1, SLC9A7, LOX, PGRMC1, C12orf75, CDH10, MCFD2, AFP, TMEM200A, TGFBI, ARSB, ARF4, JKAMP, RP11-29H23.5,
C11orf24, LARP6, MFAP5, IRS1, CD200, STBD1, NDFIP2, ANTXR2, SHC3, LGALS3BP, FKBP10, ADAM19, RP11-564P9.1, ATP2C1, PCDHGB5, NPTN, SEMA3C, SCARF2, SGPP1, UST, CCIN, ENC1, C10orf90, NBPF10, AC009237.17,
AC009238.7, TPBG, RP11-359E7.3, ASPHD1, AC007389.1, ANGPT1, ULBP2, UXS1, EXT1, MTCL3, TPM2, HTR7, LHFPL1, CREB3L1, LOXL1, GALNT5, GYPE, NIPAL1, ANXA6, TMED7-TICAM2, OAT, DIPK1A, OR7E12P, TRPV2, GFM2,
GRAMD2B, POFUT2, CCDC89, GYS1, UAP1, RECK, CYB5R2, ANXA5, ERLIN2, SPATA9, ALDH1A3, TUSC3, ADAM9, LIF, GALNT10, STC2, IL21, MBOAT2, TAF13, NXF3, IFNWP19, ARHGEF40, LMO7, OSTM1, HCG4,
RRAS2, FMN2, GFPT2, ATP6V1D, ATXN10, CACNG7, CBR1, EHD3, AC009237.16, RHOBTB3, PIGV, RP11-301M17.1, STK39, BAG2, GLYATL1P2, RP11-8H2.1, KCNQ5, RCN3, GPR176, GLI2, AMIGO2, YIPF5, NSF, MYH13, TRIM61,
CCDC136, ZIK1, ICAM5, SNX24, GIP, NEK7, ERGIC1, RXFP3, RAB3B, STRADB, SH3RF1, KIFBP, SRXN1, IKBIP, TIMP3, RP11-453E17.3, CAP2, LIMA1, SMIM3, PEX19, CCND1, ITGB1, EDIL3, TEAD3, PIK3R2,
SSH1, GSDME, NMNAT2, ZNF239, FN1, ACOX2, NT5C1B, TSLIG3A, SEC14L2, FGF2, NTNG2, LOXL3, ENDOD1, FOXL1, NOTCH2, TM6SF2, CLDN12, COL1A2, TSPAN13, HPS5, INHBA, IFNA1, LACTB, FKTN, HEPH,
LOC102723475, GJA1, GBF1, SYDE1, RP11-611L7.2, FAM174A, CLEC11A, MXRA7, ADPGK, ARL1, DERL1, OXTR, PRSS12, NCDN, PCYT1A, IGF2R, KY, HFE, SLC16A9, FRMD6, NAP1L3, RPL29P19, EARS2, AC098614.2, LYPD8,
ATP13A3, P4HA1, ZFHX4, TPST1, SEC24D, PPP4R4, ADCY7, MACIR, GUCY2F, HIGD1A, STAMBP, ARHGEF25, VAX2, DOK4, CAP1, DNAJC22, SOAT2, C6orf89, PREPL, IL1A, ALDH1L2, TAGLN, GALNT2, ENTPD7, KCTD4,
MRC2, CDC42EP3, PLOD2, NECAP1, ZG16B, CALR4P, PIP4P2, CPA4, PFN2, ADAMTS2, NTM, KCTD11, PELO, M1AP, IGFBP6, GPC1, NIPA1, ORMDL3, HEATR5A, IFNA13, ZNF883, BDNF, CREB3, DEPDC7, BCL2L2,
PGM3, PCDHGA12, MYRF, JRKL, IFNE, EMC1, ARHGAP1, ZDHHC9, WDR88, RAB3A, MACROH2A2, WNK4, XG, INA, ALCAM, EMILIN1, ADIPOR1, APCDD1L, MAPRE3, GMPPA, MAGEE1, SLC13A3, ATP6AP2, SLC2A10, HAS2
